GO0010628 positive regulation of gene expression
Rattus norvegicus, miEAA, miRWalk GO mature

microRNAs (4):
rno-miR-1-3p, rno-miR-133a-3p, rno-miR-133b-3p, rno-miR-30c-5p
